Compound: PROPARGITE
Species: Homo sapiens
Database: Probes & Drugs

Targets (5):
- FTL (ferritin light chain): biochemical pActivity 4.55
- HSD17B10 (hydroxysteroid 17-beta dehydrogenase 10): biochemical pActivity 4.4
- KDM4E (lysine demethylase 4E): biochemical pActivity 4.45
- ALDH1A1 (aldehyde dehydrogenase 1 family member A1): biochemical pActivity 4.4
- RORC (RAR related orphan receptor C): biochemical pActivity 4.85
